REEP4
Homo sapiens, Enrichr library BioPlex 2017

Set type: proteins that physically interact with the named protein or belong to its complex
Resource: http://bioplex.hms.harvard.edu/

Genes (14):
- YIPF3 (Yip1 domain family member 3)
- VIPR2 (vasoactive intestinal peptide receptor 2)
- FRMD3 (FERM domain containing 3)
- POMK (protein O-mannose kinase)
- FPR2 (formyl peptide receptor 2)
- REEP1 (receptor accessory protein 1)
- CAV3 (caveolin 3)
- KCNA10 (potassium voltage-gated channel subfamily A member 10)
- KCNS3 (potassium voltage-gated channel modifier subfamily S member 3)
- LPAR1 (lysophosphatidic acid receptor 1)
- SLC8A3 (solute carrier family 8 member A3)
- B4GALT3 (beta-1,4-galactosyltransferase 3)
- TAX1BP1 (Tax1 binding protein 1)
- SLC44A5 (solute carrier family 44 member 5)
